# deoxyribonucleoside metabolic process

Organism: Homo sapiens
Source: Harmonizome dataset GO Biological Process Annotations 2015
Set type: biological process

The chemical reactions and pathways involving any one of a family of organic molecules consisting of a purine or pyrimidine base covalently bonded to a sugar deoxyribose (a deoxyribonucleoside). (Gene Ontology, GO_0009120)

Genes (7):
- ADA (adenosine deaminase)
- DERA (deoxyribose-phosphate aldolase)
- DGUOK (deoxyguanosine kinase)
- DHFR2 (dihydrofolate reductase 2)
- DPYD (dihydropyrimidine dehydrogenase)
- TK1 (thymidine kinase 1)
- TK2 (thymidine kinase 2)

Link: http://amigo.geneontology.org/amigo/term/GO:0009120
